PMC2810306-1471-2164-10-613-S2.XLS-Up In Early stage-Ensembl
Homo sapiens, Enrichr library Rummagene signatures

Study: PMC2810306
Set type: gene sets mined from supplementary tables of open-access papers
Resource: https://rummagene.com/

Labelled up (15):
SLC17A6, CDKN2A, PLXNA2, UFC1, GPR37, DPPA4, APBA2, VPS33A, CES3, DNAH10, CEP350, VANGL1, SPDYE4, ZBED3, ZSWIM6
